# polyribonucleotide nucleotidyltransferase activity

Organism: Arabidopsis thaliana
Source: Gene Ontology annotations
Aspect: molecular function
Evidence codes: EXP inferred from experiment; IBA biological aspect of ancestor; IEA electronic annotation; IMP mutant phenotype

Catalysis of the reaction: RNA(n+1) + phosphate = RNA(n) + a nucleoside diphosphate.

Genes annotated directly (2):
- AT5G14580 (polyribonucleotide nucleotidyltransferase): enables, EXP PMID:15037609; IMP PMID:16537927; IEA; IBA
- RIF10 (polyribonucleotide nucleotidyltransferase): enables, IMP PMID:12486011; IEA; IBA

Identifier: GO:0004654
Parent terms: is a nucleotidyltransferase activity
